Organism: Mus musculus
Source: miEAA, NPInter mature

microRNAs (5):
mmu-miR-184-3p, mmu-miR-326-3p, mmu-miR-330-5p, mmu-miR-339-5p, mmu-miR-543-3p

microRNA set: AC123702.1
